# regulation of chondrocyte differentiation

Organism: Homo sapiens
Source: Gene Ontology annotations
Aspect: biological process
Evidence codes: IBA biological aspect of ancestor; IEA electronic annotation; ISS sequence or structural similarity

Any process that modulates the frequency, rate or extent of chondrocyte differentiation.

Genes annotated directly (6):
- MBOAT2 (membrane bound glycerophospholipid O-acyltransferase 2): involved in, ISS; IEA
- MDK (midkine): involved in, ISS; IEA
- PTHLH (parathyroid hormone like hormone): involved in, IBA
- SCIN (scinderin): involved in, ISS
- SIX2 (SIX homeobox 2): involved in, IEA
- TRPS1 (transcriptional repressor GATA binding 1): involved in, ISS

Further genes annotated to more specific terms (33):
- PRKG2 (protein kinase cGMP-dependent 2)
- BMP6 (bone morphogenetic protein 6)
- ADAMTS7 (ADAM metallopeptidase with thrombospondin type 1 motif 7)
- NR5A2 (nuclear receptor subfamily 5 group A member 2)
- RFLNA (refilin A)
- BMPR1B (bone morphogenetic protein receptor type 1B)
- ADAMTS12 (ADAM metallopeptidase with thrombospondin type 1 motif 12)
- SNAI2 (snail family transcriptional repressor 2)
- WNT9A (Wnt family member 9A)
- SOX6 (SRY-box transcription factor 6)
- POR (cytochrome p450 oxidoreductase)
- RFLNB (refilin B)
- NKX3-2 (NK3 homeobox 2)
- ZBTB16 (zinc finger and BTB domain containing 16)
- SMAD7 (SMAD family member 7)
- PKDCC (protein kinase domain containing, cytoplasmic)
- GDF6 (growth differentiation factor 6)
- PTGER1 (prostaglandin E receptor 1)
- GREM1 (gremlin 1, DAN family BMP antagonist)
- SOX9 (SRY-box transcription factor 9)
- TGFBR1 (transforming growth factor beta receptor 1)
- GDF5 (growth differentiation factor 5)
- CCN4 (cellular communication network factor 4)
- LOXL2 (lysyl oxidase like 2)
- ZNF219 (zinc finger protein 219)
- ACVRL1 (activin A receptor like type 1)
- SOX5 (SRY-box transcription factor 5)
- CHADL (chondroadherin like)
- PTPN11 (protein tyrosine phosphatase non-receptor type 11)
- EFEMP1 (EGF-like fibulin extracellular matrix protein 1)
- PTH (parathyroid hormone)
- SMAD3 (SMAD family member 3)
- HOXA11 (homeobox A11)

Identifier: GO:0032330
Parent terms: is a regulation of cell differentiation; is a regulation of cartilage development
Regulates: regulates chondrocyte differentiation
Child terms with annotated genes: negative regulation of chondrocyte differentiation (18); positive regulation of chondrocyte differentiation (18); regulation of chondrocyte development (4)
